carbamoyl phosphate synthetase I deficiency disease
Xenopus laevis, Alliance of Genome Resources disease annotations

A urea cycle disorder that involves accumulation of ammonia in the blood.

Identifier: DOID:9280
Synonyms: Carbamoyl Phosphate Synthase (Ammonia) Deficiency Disease; carbamoyl phosphate synthase 1 deficiency; carbamoyl phosphate synthase 1 deficiency disease; Carbamoyl Phosphate Synthase 1 Deficiency Disease (Ornithine Carbamoyl Phosphate Deficiency); CARBAMOYL-PHOSPHATE SYNTHASE I DEFICIENCY; Carbamoyl-Phosphate Synthase I Deficiency Disease (Ornithine Carbamoyl Phosphate Deficiency)
Parent terms: is a autosomal recessive disease; is a mitochondrial metabolism disease; is a urea cycle disorder
Evidence codes: IEA electronic annotation

Associated genes (2):
- cps1.L (carbamoyl-phosphate synthase 1 L homeolog): implicated via orthology, IEA based on CPS1 (Hsa)
- cps1.S (carbamoyl-phosphate synthase 1 S homeolog): implicated via orthology, IEA based on CPS1 (Hsa)
